Organism: Mus musculus
Source: miEAA, NPInter precursor

microRNAs (1):
mmu-mir-223

microRNA set: NONMMUG000976
